# NONMMUG015781

Organism: Mus musculus
Source: miEAA, NPInter precursor

microRNAs (2):
- mmu-mir-125a
- mmu-mir-125b-1
